# BMI1

Organism: Homo sapiens
Source: Harmonizome dataset Pathway Commons Protein-Protein Interactions
Set type: interacting protein
Association: protein-protein associations from low-throughput or high-throughput protein-protein interaction data
Measurement: association by data aggregation

BMI1 proto-oncogene, polycomb ring finger.  (NCBI Entrez Gene Database, 648)

Genes (449):
AARS2, ABCB6, ACACA, ACIN1, ACTG1, ACTL6A, ACTN1, ADAR, ADARB1, ADNP, AGK, AGO1, AGO2, AGXT, AIFM1, AKAP8, AKAP8L, AKAP9, ALYREF, ANKRD26, APOBEC3F, AQR, AR, ARFGEF3, ARG1,
ASAP1, ATM, ATP2A3, ATP5F1B, ATP5ME, ATXN2, ATXN2L, BCLAF1, BTRC, BUD31, CALM1, CANX, CAPRIN1, CAPZB, CASC3, CBX2, CBX4, CBX6, CBX7, CBX8, CCDC158, CCT3, CDC6, CELF1, CENPA,
CENPE, CENPF, CEP126, CHAMP1, CHD3, CHD4, CHD7, CHERP, CHTOP, CIRBP, CIZ1, CKMT1A, CLN6, CNBP, COXFA4, CPEB4, CREBBP, CRNKL1, CSNK2A1, CSNK2A2, CSNK2B, CSRP1, CSRP2, CSTF1, CTCF,
CTNND1, CUL3, CUL4B, DAZAP1, DBN1, DCAF6, DCAF7, DDB1, DDX39B, DFFB, DGCR8, DGKZ, DIDO1, DIMT1, DIS3L2, DKC1, DPF2, DPM1, DROSHA, DUSP11, DUSP14, DYNC1H1, DYNLL1, E2F6, EDC4,
EEA1, EED, EFTUD2, EHMT1, EIF4A3, ELAVL1, ELAVL2, ENOX1, ENOX2, EP300, ERCC6, ERH, ESCO2, ESRP1, EWSR1, EZH2, FAM120A, FBL, FER, FOXS1, FUS, FXR1, FXR2, G3BP1, G3BP2,
GATA2, GATA3, GCN1, GEMIN2, GEMIN4, GEMIN5, GIGYF2, GPATCH8, GTF2I, GTF3C1, GTPBP4, H1-1, H1-10, H2AC13, H2AC19, H2AC20, H2AC4, H2AX, H2BC1, H2BC3, H2BC5, H2BC7, H4C6, HACD3, HDAC1,
HEATR1, HECTD1, HELZ, HELZ2, HLF, HMGN5, HNF4A, HP1BP3, HSPA1B, IGF2BP1, IGF2BP2, IGF2BP3, IK, ILF2, ILF3, IMMT, INTS6, KAT5, KDM3A, KHDRBS1, KHDRBS2, KHDRBS3, KIF20B, KIF26B, KLHL8,
KMT2A, KRI1, KRR1, KTN1, LAS1L, LENG8, LIG3, LIMA1, LRIF1, LRPPRC, LTV1, LUC7L3, MACROH2A1, MAGOH, MAPK11, MAPK14, MAPKAPK3, MBNL2, MED12, MEPCE, MKI67, MOV10, MPHOSPH8, MRM1, MRTO4,
MSI2, MTREX, MYBBP1A, MYCBP2, MYEF2, NAT10, NBN, NCBP1, NCBP2, NCBP3, NCOA5, NFIL3, NFX1, NHP2, NKRF, NME1, NME4, NOL6, NOL9, NOP10, NOP14, NOP2, NOP58, NPM1, NUCLEOLIN,
NUDT16L1, NUFIP2, NUMA1, NXF1, OGA, P4HB, PABPC4, PABPN1, PAIP1, PARP1, PARP12, PAXBP1, PCGF1, PCGF2, PCGF3, PCGF5, PCGF6, PCNP, PDCD11, PDLIM5, PGAM5, PHC1, PHC2, PHC3, PHF3,
PHF5A, PHF6, PHGDH, PKM, PKP1, PKP2, PLEC, PLRG1, POTEE, PPAN, PPHLN1, PPIB, PPIE, PPIL1, PRDX4, PRKDC, PRKRA, PRRC2A, PSMB5, PSME3, PSPC1, PTBP1, PTBP3, PTCD3, PTEN,
PTN, PUM1, PUM2, PUM3, PURA, PURB, PYCR1, RACK1, RAD17, RALY, RANBP2, RBFOX2, RBM14, RBX1, RCN1, REPIN1, RING1, RNASEL, RNF114, RNF17, RNF2, RNF213, RNPS1, RPLP1, RPN1,
RRM1, RRP12, RSRC1, RTCB, RTRAF, RUVBL2, RYBP, RYR3, SAFB2, SAP18, SART3, SAXO6, SCAF11, SCMH1, SEC31B, SERPINB12, SETD2, SFN, SFXN1, SLC25A10, SLC25A11, SLC25A5, SLC39A7, SLTM, SMARCA2,
SMARCA4, SMARCA5, SMARCC1, SMARCD2, SMC3, SMG1, SMN2, SMU1, SNU13, SNW1, SOCS2, SON, SOX2, SPAG9, SPECC1, SPEN, SPOP, SRBD1, SRP14, SRP9, SRPK2, SRRT, SS18L1, SSB, SSR4,
STAMBPL1, STAU1, STAU2, STRAP, STRBP, SUGP1, SUGP2, SUPT16H, SUPT6H, SUZ12, SYNE1, TAF15, TARDBP, TASOR, TBP, TDRD1, TERF2, TFIP11, TGM1, THRAP3, TIA1, TIAL1, TIMM50, TMEM41B, TNRC6B,
TOP2A, TP53, TPR, TRA2A, TRAF4, TRANK1, TRIM25, TRIM27, TRIM28, TSLIG3B, TSR1, TUFM, TUSC3, TWNK, UBA52, UBAP2L, UBC, UBE2D3, UBE2E1, UBE2I, UBE4A, UBL5, UBR1, UPF1, USP11,
USP20, USP7, UTP20, VIRMA, VPS11, WBP11, WDHD1, WDR12, WDR33, WDR5, XRCC5, XRN1, XRN2, YAF2, YARS2, YBX1, YBX3, YLPM1, YTHDC1, YTHDC2, YTHDF1, YTHDF2, YTHDF3, YWHAB, YWHAE,
YWHAG, YWHAH, YWHAQ, YWHAZ, YY1, ZBTB16, ZC3H11A, ZC3H13, ZC3H4, ZC3H7A, ZC3HAV1, ZC3HAV1L, ZCCHC3, ZCCHC8, ZFR, ZKSCAN7, ZNF326, ZNF385B, ZNF546, ZNF638, ZNF687, ZNF717, ZNF740, ZNF787

Link: http://www.ncbi.nlm.nih.gov/gene/648
